Relations of Homo sapiens TXNIP in MSigDB transcription factor motif sets, through Pathway Commons

TXNIP has its expression controlled by AR; ETV4; FOXF2; FOXO4; NR3C1; TFDP1; ZEB1.